Organism: Homo sapiens
Source: ChEA3 tissue library, fibroblast
Content: genes co-expressed with the factor in samples of this tissue

Co-expressed genes (300):
HCAR1, MPV17L, GRAMD4P3, ZNF347, YPEL1, MSH5, SHE, KCNJ11, AACS, CHST9, LAT2, DDX51, KDM2B, ZNF611, PABIR3, HAVCR2, ZNF724, ART3, AIPL1, LCTL, ZNF660, RP11-483G21.3, PRSS27, RP11-77H9.1, GCNA,
BCL2L14, SLC35A3, CTXND1, HDAC6, INKA2, ZNF8, ZNF283, KRTAP9-6, H2AZP3, GAL3ST1, SPATA31A7, CH507-9B2.9, RABL2B, AC009967.3, RP11-753C18.8, ACBD7, ELOCP33, RP11-6J24.3, RP11-488C13.1, RPAIN, GINS4, AC016712.1, CCDC62, RTP1, RDH13,
ACAP1, MYO18A, PTPN3, GNL2, FRMPD1, NWD1, ZNF850, CHCHD5, CBX4, KARS1P3, MRPL49P1, MS4A7, KLHL35, TMPRSS3, RNF125, TSEN54, HSFY2, ZNF788P, AC016582.2, AP000347.2, AC110926.4, RP11-566K19.12, ZNF554, RP11-176H8.3, GPRASP3,
RPL26P37, DIPK2B, HMGB1P39, RP11-162A23.5, CYP1A2, CREG2, KCTD18, KCNG4, CATSPERG, PDILT, BRI3BP, AUNIP, RP11-270M14.1, RPS6KA5, LRRC25, LRRC57, OSGEP, IAPP, CLN3, F2RL3, KHDC1, SLC13A1, BCLAF3, ZNF793, ZNF844,
ZFP14, ZNF675, ZNF70, C2orf15, KLRD1, CLDN16, FAM221A, TRIM63, SLAMF6, MTF1, CA1, SVOP, LY6G5B, METTL2B, DCDC1, HELB, CA5A, SLC25A16, WFDC8, TREML2, STAP2, HTR7P1, EBPL, CTD-2542C24.2, ZNF148,
ASB11, SLC35G5, ZNF257, ZNF674, ZNF962P, ZNF519, NIPAL1, RP11-796G6.1, VPS33B, ZNF714, PANO1, NCKAP5, RPL32P3, ZNF562, RP11-451M19.2, SIRPB2, RP13-104F24.3, HOGA1, ZNF99, ZBTB8B, HAP1, FRG2, WDPCP, NPAT, ZNF506,
MPIG6B, SPIB, PEX26, RP11-209M4.1, RPL21P106, AC136616.1, CYTH4, PKD1L2, ZC3H12D, ABI2, AC025335.1, CCDC198, HCN1, ARID3B, IMP4, SLC60A1, HSPD1P6, ZFP82, ODAPH, ZNF101, RPL29P25, NOM1, AC092933.4, POLR2J2, CYP4F3,
RNFT2, IKZF3, C2orf81, PLEKHM1P1, ZNF90, ATAD5, NMUR1, STX7, RBM20, AGBL4, INPP5B, CNKSR3, ZNF430, ZNF713, CHST12, HINFP, FAM227A, HAMP, OPA3, RP11-382D8.5, ZNF383, UGT1A1, PAAF1, VSIG1, CIITA,
ZNF445, SCAI, TNFRSF13B, CCDC122, ZNF738, ZNF681, PLIN5, SACK1F, ZNF544, AC005154.7, SPN, ZBTB8A, PRRG4, RP11-307A17.2, AP1S3, NIBAN3, RP11-731J8.1, LIX1, CHST6, ACP7, CD96, TSLIG3C, ZFP30, CDC20B, LINC02210,
SYTL1, ZNF486, ADGRF1, CACNB3, ZNF789, KLHL6, RILPL1, GNG4, DNAJC5G, CACNG8, TBC1D30, ZNF785, APOBEC3A, RP11-586D19.1, RPL24P2, ORAI2, ZNF587, ZNF556, MSH6, HBG2, ACACB, ZNF763, DISP2, ALDH2, ZBTB3,
BCL2L11, KCNB1, SPRYD4, PDZD7, TMEM266, NAIF1, CCDC125, CCDC30, ACOXL, MCF2L2, BDH1, PPP5D1P, E2F3P2, CCDC38, ASB18, ACOT11, HAUS3, P2RX5-TAX1BP3, LHFPL5, RCSD1, POLR2J3, INTU, SLC52A1, SERPINA10, RP11-124D2.7,
STMND1, NT5DC3, MUC21, TMEM145, EFCAB11, ZCCHC8, XPNPEP3, MAPKAPK5, CEP126, ESCO2, PTK6, SLC35E3, ZNF492, FBXL18, SPATA6L, ABHD1, ZBTB25, GEMIN6, ZNF716, ZNF843, SH2D3A, VRK3, GREB1, SAC3D1, AK7

Transcription factor: ZNF431 (zinc finger protein 431)
